ribosomal protein import into nucleus
Rattus norvegicus, Gene Ontology annotations

The directed movement of a ribosomal protein from the cytoplasm into the nucleus, across the nuclear membrane. At least some ribosomal proteins, including rpl12, uses the importin 11 pathway as a major route into the nucleus.

Identifier: GO:0006610
Synonyms: ribosomal protein import into cell nucleus; ribosomal protein transport from cytoplasm to nucleus; ribosomal protein-nucleus import
Parent terms: is a protein import into nucleus
Aspect: biological process
Evidence codes: ISO sequence orthology

Genes annotated directly (2):
- Ipo5 (importin 5): involved in, ISO
- Kpnb1 (karyopherin subunit beta 1): acts upstream of or within, ISO | involved in, ISO
